Organism: Mus musculus
Source: Gene Ontology annotations
Aspect: biological process
Evidence codes: IEA electronic annotation

Genes annotated directly (1):
- Cd55 (CD55 molecule, decay accelerating factor for complement): involved in, IEA

Further genes annotated to more specific terms (243):
4930438A08Rik, 6030468B19Rik, Ager, Ahr, Ap1g1, Aplf, Arg1, Arid5a, Arrb2, Atad5, Azgp1, B2m, Bcl6, Bid, Btk, Btla, C3, C4bp, Cadm1, Calhm6, Ccr2, Cd160, Cd1d1, Cd226, Cd24a,
Cd274, Cd28, Cd40, Cd46, Cd55b, Cd7, Cd80, Cd81, Cd96, Ceacam1, Clcf1, Clec12b, Clec2d, Clec4g, Clnk, Cr1l, Cr2, Crk, Crtam, Cyrib, Dennd1b, Dpp4, Dusp22, Exosc3, Exosc6,
Fadd, Fbxo38, Fcer1a, Fcer1g, Fcer2a, Fcgr1, Fcgr2b, Fcgr3, Foxj1, Foxp3, Fut7, Fzd5, Gata3, Gfer, Gimap3, Gimap5, Grb2, H2-D1, H2-K1, H2-L, H2-M1, H2-M10.1, H2-M11, H2-M2, H2-M3,
H2-M9, H2-Q10, H2-Q6, H2-Q7, H2-Q8, H2-Q9, H2-T23, H2-T24, H2-T3, H2-T5, H60b, H60c, Havcr2, Hfe, Hmces, Hmgb1, Hpx, Hspa8, Hspd1, Ifnb1, Ifng, Igf2, Ighe, Ighg, Ighg1,
Ighg2a, Ighg2b, Ighg2c, Ighg3, Il12a, Il12b, Il18, Il18r1, Il18rap, Il1b, Il1r1, Il2, Il20rb, Il21, Il23a, Il27ra, Il4, Il4i1, Il6, Il7r, Inpp5d, Klhl22, Klrb1, Klrb1a, Klrb1b,
Klrb1c, Klrb1f, Klrc1, Klrc2, Klrc3, Klrd1, Klre1, Klri1, Klri2, Klrk1, Kmt5b, Kmt5c, Lag3, Lamp1, Lao1, Lep, Lgals9, Lta, Mad2l2, Malt1, Map3k7, Mapk3, Mir181b-1, Mir181b-2, Mlh1,
Mr1, Msh2, Muc4, Nckap1l, Ndfip1, Nectin2, Nectin4, Nlrp3, Nmu, Nmur1, Nod2, Nsd2, P2rx7, Pagr1a, Parp3, Paxip1, Pdcd1, Pik3c3, Pik3r6, Pms2, Pnp, Ppp3cb, Prkaa1, Prkcz, Ptpn6,
Ptprc, Pvr, Raet1a, Raet1b, Raet1c, Raet1d, Raet1e, Rasgrp1, Rasgrp4, Rif1, Ripk3, Rsad2, Sash3, Sectm1a, Sectm1b, Serpinb9, Serpinb9b, Serpinb9c, Serpinb9d, Serpinb9e, Serpinb9f, Serpinb9g, Serpinb9h, Sh2d1a, Sh2d1b1,
Sh2d1b2, Shld1, Shld2, Shld3, Slamf1, Slamf6, Slc15a4, Slc22a13, Smad7, Spn, Stat5a, Stat5b, Stat6, Stx7, Supt6, Susd4, Tap1, Tap2, Tbx21, Tfrc, Tgfb1, Tigit, Tnf, Tnfrsf14, Tnfrsf1b,
Tnfsf13, Tnfsf4, Traf2, Traf6, Trem2, Trp53bp1, Trpm4, Ufl1, Ulbp1, Usp5, Vav1, Vsir, Was, Xcl1, Ywhag, Zbtb1, Zp3, Zp3r

GO term: regulation of lymphocyte mediated immunity
Any process that modulates the frequency, rate, or extent of lymphocyte mediated immunity.
Identifier: GO:0002706
Parent terms: is a regulation of leukocyte mediated immunity
Regulates: regulates lymphocyte mediated immunity
Child terms with annotated genes: negative regulation of lymphocyte mediated immunity (77); positive regulation of lymphocyte mediated immunity (161); regulation of T cell mediated immunity (121); regulation of B cell mediated immunity (76); regulation of natural killer cell mediated immunity (75)
